WAY-100635
Homo sapiens, Probes & Drugs

Targets (29):
- ADRA1A (adrenoceptor alpha 1A): biochemical pActivity 7.7; cellular pActivity 7.72
- ADRA1B (adrenoceptor alpha 1B): biochemical pActivity 6.49; cellular pActivity 6.84
- ADRA1D (adrenoceptor alpha 1D): biochemical pActivity 8.34; cellular pActivity 8.32
- ADRA2C (adrenoceptor alpha 2C): biochemical pActivity 5.59
- ADRB2 (adrenoceptor beta 2): biochemical pActivity 6.0
- AMPC: biochemical pActivity 5.55
- BLM (BLM RecQ like helicase): biochemical pActivity 8.46
- CHRM1 (cholinergic receptor muscarinic 1): biochemical pActivity 4.7
- CHRM2 (cholinergic receptor muscarinic 2): biochemical pActivity 6.0
- CYP2D6 (cytochrome P450 family 2 subfamily D member 6 (gene/pseudogene)): biochemical pActivity 4.5
- CYP3A4 (cytochrome P450 family 3 subfamily A member 4): biochemical pActivity 5.4
- DRD1 (dopamine receptor D1): biochemical pActivity 6.0
- DRD2 (dopamine receptor D2): biochemical pActivity 6.56
- DRD3 (dopamine receptor D3): biochemical pActivity 7.17
- DRD4 (dopamine receptor D4): agonist; biochemical pActivity 7.8; cellular pActivity 7.54
- GAL (galanin and GMAP prepropeptide): biochemical pActivity 5.59
- HTR1A (5-hydroxytryptamine receptor 1A): antagonist; biochemical pActivity 9.2; cellular pActivity 8.84
- HTR1B (5-hydroxytryptamine receptor 1B): biochemical pActivity 7.62
- HTR1D (5-hydroxytryptamine receptor 1D): biochemical pActivity 9.22
- HTR2A (5-hydroxytryptamine receptor 2A): biochemical pActivity 5.2
- HTR2B (5-hydroxytryptamine receptor 2B): biochemical pActivity 7.62; cellular pActivity 7.62
- HTR7 (5-hydroxytryptamine receptor 7): biochemical pActivity 5.0
- KMT2A (lysine methyltransferase 2A): biochemical pActivity 4.8
- LMNA (lamin A/C): biochemical pActivity 5.12
- MEN1 (menin 1): biochemical pActivity 4.8
- NFO: biochemical pActivity 6.0
- OPRK1 (opioid receptor kappa 1): biochemical pActivity 6.39
- PMP22 (peripheral myelin protein 22): biochemical pActivity 4.17
- TSHR (thyroid stimulating hormone receptor): biochemical pActivity 4.4
